Organism: Mus musculus
Source: MSigDB 2026.2.Mm, Mammalian Phenotype Ontology

Members (24):
- Abcb1a (ATP-binding cassette, sub-family B member 1A)
- B2m (beta-2 microglobulin)
- Btnl1 (butyrophilin-like 1)
- Btnl6 (butyrophilin-like 6)
- Ccl25 (C-C motif chemokine ligand 25)
- Ccr10 (C-C motif chemokine receptor 10)
- Ccr6 (C-C motif chemokine receptor 6)
- Ccr9 (C-C motif chemokine receptor 9)
- Cd247 (CD247 antigen)
- Cyrib (CYFIP related Rac1 interactor B)
- Foxp3 (forkhead box P3)
- Gpr18 (G protein-coupled receptor 18)
- Ighm (immunoglobulin heavy constant mu)
- Ikzf1 (IKAROS family zinc finger 1)
- Il15 (interleukin 15)
- Il15ra (interleukin 15 receptor, alpha chain)
- Il2 (interleukin 2)
- Il2rg (interleukin 2 receptor, gamma chain)
- Lck (lck proto-oncogene, Src family tyrosine kinase)
- Pigr (polymeric immunoglobulin receptor)
- Ptprc (protein tyrosine phosphatase receptor type C)
- Rc3h1 (RING CCCH (C3H) domains 1)
- Rorc (RAR-related orphan receptor gamma)
- Tnf (tumor necrosis factor)

Gene set: MP_ABNORMAL_INTRAEPITHELIAL_T_CELL_MORPHOLOGY
any structural anomaly of a T cell present in columnar epithelia such as in the gastrointestinal tract; intraepithelial T cells often have distinct developmental pathways and activation requirements
Exact source: MP:0008894
